LN382-central nervous system
Homo sapiens, Enrichr library Achilles fitness

Set type: genes whose shRNA knockdown changes the fitness of a cancer cell line more than in other lines
Resource: http://www.broadinstitute.org/achilles

Fitness increased (206):
ZNF136, IFT20, MECR, LOC100294362, DPEP2, KLHL27, LOC100129518, UTP14C, GTF2A2, TP53RK, COA8, HUWE1, INE2, NCBP2, LZIC, XIST, LOC285819, L1TD1, GLYCTK, NEDD8, SLC23A1, TGM5, SLC25A27, SEMA5A, SIX6,
ZNF800, ZG16, AHCY, LRP12, DYNLL1, C6orf132, DCAF16, KCMF1, LOC389834, NAIP, LOC440704, NPTN, ZNF829, DTWD2, UTP23, AP3M1, TSIX, HSCB, AQP3, IPO9, GNB4, RDH8, POLG2, PTPN7, PRXL2A,
IQCC, LOC100506499, PPM1B, DMC1, BTN2A3P, GALNT18, UGT1A1, LGR6, LOC256880, YARS2, FIP1L1, TXNRD1, ARSD, KIR2DS4, MPPE1, GPR143, SCARA3, WDR82, FBXW11, RAB27A, FER, DDB1, MCOLN2, ZNF655, KRTAP23-1,
PHC3, CA5B, TSPO, NUDT1, ITGB4, ZNF788P, FAM177A1, ZZEF1, COQ10B, FAM20A, AHCYL1, PPP3CA, SSRP1, LOC440700, LOC283299, EGFEM1P, ATAD3C, TIPE3, NUP205, CYLD, COPZ1, TAAR2, RFPL1S, HACD3, PTPN14,
RBM25, GALNTL5, TTPA, BCL2L1, MXI1, PHF5A, ZNF619, PDP2, SKA2, ABCC3, SLC6A7, CACNA2D3, CSTB, PEX1, UGT2B28, CCDC198, QPRT, DNAJB13, PGRMC2, LIN28A, KLK4, BEND2, KRT17, TFPI, EPB41,
SCRT1, LOC100507079, RUBCN, NDUFA10, UBR5, TCTN1, PTCD1, MRI1, NELL1, C2orf15, EPCIP, ZHX3, SERPING1, CCT5, NUCKS1, ZFP90, EHBP1, CHRFAM7A, MICOS10, PRPF3, OR2T1, PLPP4, RBM26-AS1, SEC22C, CHI3L1,
ZNF561, SNRPB, STON2, PKD2L1, ECH1, ELMOD1, PITRM1, LOC729732, ABRAXAS1, DHX33, C1orf167, RTL10, LINC00102, TOMM40, PABIR3, DLG5, LOC100131257, GAREM2, OR7G2, LLPH, RUNDC1, SLC2A5, UBE3B, CD3G, NAA16,
LIMD1, ARL16, ZC3H18, TUBGCP4, ANKRD17, CAMKK2, ADAM22, SCIN, OR2L13, ZNF44, ZNF137P, SGSM1, SRSF10, RANBP2, MCMDC2, OR2G3, EIF4A3, GSTP1, ALDH3B1, ZNF204P, ERLIN2, WNT4, SOAT2, AKR1B10, MLEC,
ADORA2A-AS1, ETNK1, GTPBP4, PARVA, ECEL1, CHRNA5

Fitness decreased (74):
HAUS1, MYL12B, TAS2R9, CHFR, PPP1R12A, DTX2, TRPM2, ACTRT3, GCKR, TRIM13, POP1, PCSK6, CCNL1, USP9X, GJA3, TMPRSS13, CLNS1A, NODAL, SMU1, MBL2, INPP5A, ERF, INPP5K, SIRT4, EFEMP2,
PTGR2, MCM6, TRIM45, ETV7, STX4, TUFT1, TAF1A, PCDHGB3, MYL12A, GUCA2A, FOXH1, FOSB, ACTC1, KRT73, BBX, IDI1, RHOV, ZNF780B, PBX2, TAS1R2, FBN2, RBBP7, TTLL4, B3GNT5, MMP13,
CTRL, UBAP1, LOC389906, TRIM49, KATNB1, EDN1, LOC729162, HOXA9, CDK19, SLC39A5, EBAG9, TFRC, KCNE4, UBE3A, IL16, LOC441528, ACHE, IK, POLR3G, PON1, TAOK1, TUBGCP3, CACNA1I, CYB561
